Organism: Danio rerio
Source: FishEnrichr library Phenotype GeneRIF Predicted zscore
Set type: genes predicted for the term from their co-expression with genes already linked to it

Genes (80):
- aplnra (apelin receptor a)
- bhlhe22 (basic helix-loop-helix family, member e22)
- camk1gb (calcium/calmodulin dependent protein kinase IGb)
- cdc14aa (cell division cycle 14Aa)
- cep290 (centrosomal protein 290)
- cntn1b (contactin 1b)
- crb1 (crumbs cell polarity complex component 1)
- crb2a (crumbs cell polarity complex component 2a)
- crhb (corticotropin releasing hormone b)
- dcaf7 (ddb1 and cul4 associated factor 7)
- dla (deltaA)
- elovl4b (ELOVL fatty acid elongase 4b)
- eno2 (enolase 2)
- epha4a (eph receptor A4a)
- fabp7a (fatty acid binding protein 7, brain, a)
- fam53b (family with sequence similarity 53 member B)
- fezf2 (FEZ family zinc finger 2)
- fli1 (Fli-1 proto-oncogene, ETS transcription factor)
- foxo4 (forkhead box O4)
- fus (FUS DNA/RNA binding protein)
- gata1a (GATA binding protein 1a)
- gatd3l (glutamine amidotransferase class 1 domain containing 3, like)
- gbx2 (gastrulation brain homeobox 2)
- gja10b (gap junction protein alpha 10 b)
- gja1b (gap junction protein alpha 1b)
- gnb5b (G protein subunit beta 5b)
- grifin (galectin-related inter-fiber protein)
- guca1ab.1 (guanylate cyclase activator 1Ab.1)
- guca1c (guanylate cyclase activator 1C)
- hey1 (hes related family bHLH transcription factor with YRPW motif 1)
- hs3st3l (heparan sulfate (glucosamine) 3-O-sulfotransferase 3-like)
- inaa (internexin neuronal intermediate filament protein, alpha a)
- inab (internexin neuronal intermediate filament protein, alpha b)
- itga2b (integrin subunit alpha 2b)
- kdm6bb (lysine demethylase 6B b)
- lfng (LFNG O-fucosylpeptide 3-beta-N-acetylglucosaminyltransferase)
- lpp (LIM domain containing preferred translocation partner in lipoma)
- lzts2a (leucine zipper, putative tumor suppressor 2a)
- mdka (midkine a)
- meis1b (Meis homeobox 1 b)
- mlc1 (modulator of VRAC current 1)
- ndrg1b (N-myc downstream regulated 1b)
- ndrg4 (NDRG family member 4)
- nme2a (NME/NM23 nucleoside diphosphate kinase 2a)
- notch3 (notch receptor 3)
- nr2e1 (nuclear receptor subfamily 2, group E, member 1)
- nr2e3 (nuclear receptor subfamily 2, group E, member 3)
- nr2f1a (nuclear receptor subfamily 2, group F, member 1a)
- nr2f2 (nuclear receptor subfamily 2, group F, member 2)
- nrl (neural retina leucine zipper)
- ntn1b (netrin 1b)
- nxph1 (neurexophilin 1)
- opn1lw1 (opsin 1 (cone pigments), long-wave-sensitive, 1)
- opn1lw2 (opsin 1 (cone pigments), long-wave-sensitive, 2)
- opn1sw2 (opsin 1 (cone pigments), short-wave-sensitive 2)
- opn4.1 (opsin 4.1)
- otx2b (orthodenticle homeobox 2b)
- pax6a (paired box 6a)
- pax6b (paired box 6b)
- prdm1a (PR domain containing 1a, with ZNF domain)
- prnpa (prion protein a (Kanno blood group))
- rbp3 (retinol binding protein 3)
- rhol (rhodopsin, like)
- s1pr1 (sphingosine-1-phosphate receptor 1)
- shox (shox homeobox)
- six3b (SIX homeobox 3b)
- six6b (SIX homeobox 6b)
- six7 (SIX homeobox 7)
- slc17a7a (solute carrier family 17 member 7a)
- slc1a2b (solute carrier family 1 member 2b)
- slc4a4a (solute carrier family 4 member 4a)
- tbx2b (T-box transcription factor 2b)
- tfap2a (transcription factor AP-2 alpha)
- thrb (thyroid hormone receptor beta)
- unc119a1 (unc-119 lipid binding chaperone a1)
- vegfc (vascular endothelial growth factor c)
- vsx1 (visual system homeobox 1 homolog, chx10-like)
- vsx2 (visual system homeobox 2)
- zeb2a (zinc finger E-box binding homeobox 2a)
- zfpm1 (zinc finger protein, FOG family member 1)

Gene set: neural rod
